# PMC6921227-mmc3.docx-1-Class1 UP

Organism: Homo sapiens
Source: Enrichr library Rummagene signatures
Set type: gene sets mined from supplementary tables of open-access papers
Resource: https://rummagene.com/

Labelled up (128):
- ABCC3 (ATP binding cassette subfamily C member 3)
- ABCC4 (ATP binding cassette subfamily C member 4 (PEL blood group))
- ACTG1 (actin gamma 1)
- ADGRG6 (adhesion G protein-coupled receptor G6)
- AGR2 (anterior gradient 2, protein disulphide isomerase family member)
- ALDH1L1 (aldehyde dehydrogenase 1 family member L1)
- ALDH4A1 (aldehyde dehydrogenase 4 family member A1)
- ALDH7A1 (aldehyde dehydrogenase 7 family member A1)
- ANKRD50 (ankyrin repeat domain 50)
- ANXA10 (annexin A10)
- ANXA8 (annexin A8)
- ANXA8L1 (annexin A8 like 1)
- AQP3 (aquaporin 3 (Gill blood group))
- ATOH8 (atonal bHLH transcription factor 8)
- BCAS1 (brain enriched myelin associated protein 1)
- BMP7 (bone morphogenetic protein 7)
- BTG2 (BTG anti-proliferation factor 2)
- CA12 (carbonic anhydrase 12)
- CAPN8 (calpain 8)
- CAPNS2 (calpain small subunit 2)
- CD164 (CD164 molecule)
- CDC42EP5 (CDC42 effector protein 5)
- CLCA4 (chloride channel accessory 4)
- CLIC6 (CLIC family member 6)
- CNTN3 (contactin 3)
- COL17A1 (collagen type XVII alpha 1 chain)
- CRTAC1 (cartilage acidic protein 1)
- CRYZ (crystallin zeta)
- CTSE (cathepsin E)
- CTSH (cathepsin H)
- CXADR (CXADR cell adhesion molecule)
- CYBA (cytochrome b-245 alpha chain)
- CYP24A1 (cytochrome P450 family 24 subfamily A member 1)
- CYP3A5 (cytochrome P450 family 3 subfamily A member 5)
- CYP4B1 (cytochrome P450 family 4 subfamily B member 1)
- DGLUCY (D-glutamate cyclase)
- DHRS2 (dehydrogenase/reductase 2)
- DHRS3 (dehydrogenase/reductase 3)
- DSG2 (desmoglein 2)
- DUOX1 (dual oxidase 1)
- ENTPD3 (ectonucleoside triphosphate diphosphohydrolase 3)
- F2RL1 (F2R like trypsin receptor 1)
- FABP4 (fatty acid binding protein 4)
- FABP5 (fatty acid binding protein 5)
- FABP5P3 (fatty acid binding protein 5 pseudogene 3)
- FABP6 (fatty acid binding protein 6)
- FBP1 (fructose-bisphosphatase 1)
- GGT6 (gamma-glutamyltransferase 6)
- GKN1 (gastrokine 1)
- GMFG (glia maturation factor gamma)
- GPR15LG (G protein-coupled receptor 15 ligand)
- GPX2 (glutathione peroxidase 2)
- GSDME (gasdermin E)
- GSTO1 (glutathione S-transferase omega 1)
- HAS3 (hyaluronan synthase 3)
- HOXB2 (homeobox B2)
- HOXB5 (homeobox B5)
- HOXB8 (homeobox B8)
- HOXD1 (homeobox D1)
- HS3ST1 (heparan sulfate-glucosamine 3-sulfotransferase 1)
- HSD17B2 (hydroxysteroid 17-beta dehydrogenase 2)
- ID2 (inhibitor of DNA binding 2)
- ID3 (inhibitor of DNA binding 3)
- IGFBP2 (insulin like growth factor binding protein 2)
- INA (internexin neuronal intermediate filament protein alpha)
- INKA1 (inka box actin regulator 1)
- IRS1 (insulin receptor substrate 1)
- ITGA2 (integrin subunit alpha 2)
- ITM2C (integral membrane protein 2C)
- KRT13 (keratin 13)
- KRT5 (keratin 5)
- LDHB (lactate dehydrogenase B)
- LDOC1 (LDOC1 regulator of NFKB signaling)
- LGMN (legumain)
- LIMA1 (LIM domain and actin binding 1)
- LY6D (lymphocyte antigen 6 family member D)
- MRAP2 (melanocortin 2 receptor accessory protein 2)
- MROH2A (maestro heat like repeat family member 2A)
- MST1R (macrophage stimulating 1 receptor)
- NMRK1 (nicotinamide riboside kinase 1)
- NSG1 (neuronal vesicle trafficking associated 1)
- NT5E (5'-nucleotidase ecto)
- PAQR8 (progestin and adipoQ receptor family member 8)
- PDLIM1 (PDZ and LIM domain 1)
- PHGR1 (proline, histidine and glycine rich 1)
- PLA2G10 (phospholipase A2 group X)
- PLCD3 (phospholipase C delta 3)
- PLEK2 (pleckstrin 2)
- PPFIBP2 (PPFIB scaffold protein 2)
- PPP1R3C (protein phosphatase 1 regulatory subunit 3C)
- PRXL2A (peroxiredoxin like 2A)
- PTPN13 (protein tyrosine phosphatase non-receptor type 13)
- PVALB (parvalbumin)
- PYGL (glycogen phosphorylase L)
- QPCT (glutaminyl-peptide cyclotransferase)
- RAB38 (RAB38, member RAS oncogene family)
- RAET1E (retinoic acid early transcript 1E)
- RAET1G (retinoic acid early transcript 1G)
- RAET1L (retinoic acid early transcript 1L)
- RPL26 (ribosomal protein L26)
- RPL26L1 (ribosomal protein L26 like 1)
- S100A2 (S100 calcium binding protein A2)
- SERPINB5 (serpin family B member 5)
- SLC14A1 (solute carrier family 14 member 1 (Kidd blood group))
- SLC44A3 (solute carrier family 44 member 3)
- SLC7A4 (solute carrier family 7 member 4)
- SLITRK6 (SLIT and NTRK like family member 6)
- SMAD6 (SMAD family member 6)
- SMIM1 (small integral membrane protein 1 (Vel blood group))
- SNCG (synuclein gamma)
- SNURF (SNRPN upstream open reading frame)
- SORL1 (sortilin related receptor 1)
- SOX15 (SRY-box transcription factor 15)
- SPOCD1 (SPOC domain containing 1)
- SSH3 (slingshot protein phosphatase 3)
- SST (somatostatin)
- ST3GAL5 (ST3 beta-galactoside alpha-2,3-sialyltransferase 5)
- SYT8 (synaptotagmin 8)
- SYTL1 (synaptotagmin like 1)
- TESC (tescalcin)
- TMPRSS4 (transmembrane serine protease 4)
- TP63 (tumor protein p63)
- TSPAN8 (tetraspanin 8)
- UGT1A6 (UDP glucuronosyltransferase family 1 member A6)
- UST (uronyl 2-sulfotransferase)
- VSIG2 (V-set and immunoglobulin domain containing 2)
- WNT10A (Wnt family member 10A)
- WNT5A (Wnt family member 5A)

Study: PMC6921227
